Organism: Caenorhabditis elegans
Source: WormEnrichr library Coexpression Predicted GO Biological Process 2018
Set type: genes predicted for the term from their co-expression with genes already linked to it

Genes (200):
clk-2 top-2 polk-1 rrf-3 Y57A10A.31 nrde-1 icp-1 set-9 enu-3.2 mep-1 sep-1 taf-6.2 atm-1 sac-2 fzr-1 let-711 rtel-1 nkcc-1 eor-1 apc-17 tbck-1 ntl-9 arid-1 pqe-1 lex-1
npp-3 M04F3.5 gei-4 sec-61.A mes-6 npp-14 tam-1 npp-10 msh-6 him-1 tag-124 enu-3.5 pup-2 mrp-7 szy-20 sec-16A.1 lem-4 gla-3 ints-2 xpo-1 hcp-6 cnt-2 kin-4 vbh-1 lin-45
wht-2 spd-2 msh-5 mtg-1 sqv-5 egl-27 sys-1 scc-3 ccar-1 mel-28 csk-1 gck-1 trr-1 unc-40 mix-1 mcd-1 lsy-12 fntb-1 taf-1 gex-3 glh-2 hmp-2 inx-14 hcp-4 cbp-1
cogc-2 pole-1 npp-16 zyg-9 wnk-1 fbf-1 scc-2 nos-1 snrp-200 rga-4 srgp-1 cdt-2 sel-5 athp-2 pigw-1 tpxl-1 pfs-2 hcp-1 vab-1 npp-9 isw-1 K12D12.5 prp-8 mel-11 sur-2
puf-8 dcap-2 nmy-2 aap-1 T12C9.7 pign-1 ulp-2 fem-1 ced-3 lin-36 atx-2 nhl-2 mrck-1 toca-2 mat-1 glp-1 scc-1 fan-1 pig-1 cids-2 npp-21 lat-1 par-2 gld-2 vps-51
jmjd-1.2 madf-8 pms-2 cogc-8 wapl-1 ama-1 spr-5 set-16 rsa-2 swsn-1 ced-4 let-526 szy-4 nop-1 hrpa-1 skpt-1 unc-71 tlk-1 spdl-1 wee-1.3 cam-1 orc-1 emb-5 let-418 sam-10
snpc-1.1 klp-19 C56C10.11 trm-1 ntl-2.2 xpc-1 ubr-5 cmtr-1 mbk-2 rnp-8 golg-2 panl-3 dao-5 smgl-2 Y55F3AM.9 pir-2 polq-1 rbg-1 rme-2 cdc-25.2 lin-13 syx-16 rha-1 ect-2 smc-4
mys-2 dcr-1 npp-8 rcor-1 capg-1 cdk-11.1 par-3 npp-7 aars-1 sup-17 dog-1 rin-1 nos-3 vps-15 cyk-4 exo-1 unc-84 dna-2 cacn-1 gld-4 mafr-1 spat-3 hcp-2 cdk-8 tbc-20

Gene set: actomyosin contractile ring organization (GO:0044837)
